L-tyrosine biosynthetic process
Candida tropicalis MYA-3404, Gene Ontology annotations

The chemical reactions and pathways resulting in the formation of tyrosine, an aromatic amino acid, 2-amino-3-(4-hydroxyphenyl)propanoic acid.

Identifier: GO:0006571
Synonyms: tyrosine anabolism; tyrosine biosynthesis; tyrosine formation; tyrosine synthesis
Parent terms: is a aromatic amino acid biosynthetic process; is a erythrose 4-phosphate/phosphoenolpyruvate family amino acid biosynthetic process
Aspect: biological process
Evidence codes: IEA electronic annotation

Genes annotated directly (1):
- TYR1 (prephenate dehydrogenase (NADP(+))): acts upstream of or within, IEA
